pectoral fin proximal radial
Danio rerio, Alliance of Genome Resources curated wild-type expression

Pectoral fin radial which develops from the pectoral fin endoskeletal disc, supports a few pectoral lepidotrichia or fin rays and connects the lepidotrichia and distal radials with the primary pectoral girdle (scapula and coracoid).

Identifier: ZFA:0001587
Parent terms: is a pectoral fin radial
Aspect: zebrafish anatomy

Genes expressed here (1):
- edar (ectodysplasin A receptor): (Larval:Days 21-29, RNA in situ) PMID:18833299
